Organism: Homo sapiens
Source: ChIP-Atlas target genes
Method: ChIP-seq peaks within 1 kb of the transcription start site, averaged over public experiments; at most 1,000 genes are listed

Genes ranked by mean peak score (1000):
ZBED5, FEM1A, EIF4G2, S100A13, CHTOP, NPAS4, WASHC2C, ZNF185, KNL1, LAMP1, SNRPB2, RPS7, SRSF3, SLC39A13, CWC25, NUP214, IDH3B, RTF2, DCP1A, RBM8A, HEXA, XKR7, AAR2, CCAR2, FCF1,
AREL1, GBA1, WASHC5, NSMCE2, GTF2H3, EIF2B1, MTIF2, COMMD4, IQSEC3, ZNF721, PIGG, ATF7IP, SUMF1, NME1-NME2, NME1, TMEM230, MED23, VPS33A, CLK1, SPNS1, BLOC1S1, LDAH, CDK5RAP1, SNF8, STX16,
COPS8, TFIP11, SSBP1, TRA2B, KLHL20, TMEM208, FBXL9P, GRN, MRPL52, YWHAE, PSMF1, PRKCSH, ODAD3, WASHC2A, SMG8, UBE4A, IPO4, PABPN1, SART1, ALG10B, UROD, HECTD3, KRR1, COX16, KCTD5,
SNRPC, TPRKB, NDUFS3, KBTBD4, GTF3C3, NOC4L, DDX51, BAGE4, BAGE3, BAGE, SF3B6, FAM228B, NEURL2, CTSA, SAP30BP, RECQL5, SRRT, NUF2, ALKBH3, C6orf89, LARS2, EMC4, FANCD2, ATG16L1, VMA12,
POLDIP2, NOL10, MMUT, CENPQ, ANKRD40, ZNF23, MRPL44, TACO1, MRPS10, MAGOH, SSNA1, ANAPC2, SF3A3, UQCC1, NUP107, TRIP4, TOMM6, DHX8, SRSF5, RPL23, COMMD9, FAM149B1, ECD, TOP3B, ERCC5,
DDX19A, INTS12, GSTCD, WDR24, WWP2, OPA1, UQCC4, PLEKHM3, MTRNR2L2, TRMT61B, PEX12, MRPS18C, HELQ, GATB, BOD1L1, DYNLT2, SEC14L1, ERMARD, POLR2J3, ZKSCAN4, TAF11, SF3B5, ZSCAN12, NR1H2, SRSF11,
LRRC40, PRPF6, SNRPE, SCNM1, LYSMD1, ZNF165, RUVBL1, ZNF350, RMND1, DCPH1, TBL3, MUL1, TRMT6, MCM8, ILF3, CFAP410, RANBP2, CCDC59, TRMO, VAC14, ABT1, MTERF1, TSR3, GNPTG, ANKS1A,
HMGB1, EIF2D, DUS2, DDX28, DRG2, POLR1H, EFTUD2, DNAAF19, TMEM222, YJU2, NGDN, VPS50, HEPACAM2, SKIC2, NELFE, ADPRHL1, AQR, SNRPB, RBM42, EPC1, TSN, MCOLN1, CCZ1B, POLR3F, DZANK1,
VTA1, NMBR, WDR11, GPS2, DMAP1, AP2B1, USP30, ALG10, ADPRS, MITD1, ZFPL1, CDCA5, WDR36, ZC3HC1, ZC3H6, MRPL58, KLHL12, MRPS31, RPL29, CSTF1, AURKA, PEX3, BRF2, ADAT2, SMG7,
FBXW2, TEFM, RBM45, FBXW9, NUP155, MRPS23, ZCCHC4, NAGPA, SRFBP1, SDHD, DDX18, VPS25, TMEM101, SLC39A3, RABGGTA, PPIL4, PPIG, ZGPAT, DNTTIP2, ARFRP1, TUFM, SH2B1, RPS20, WFDC3, DNTTIP1,
VPS11, GPATCH3, C1D, ZMPSTE24, RNASEH1, RPL27, CDKL3, EIF1AD, BANF1, ATG7, GALK2, COPS2, COMMD2, FRA10AC1, HNRNPD, SFSWAP, GTF2H2C_2, TRIAP1, ATP6V0D1, MRPL3, ALG1, ADPGK, RPL26L1, NOP9, DHRS1,
RPL37, PRPF18, GTF2H2, COMMD1, CCT4, DHDDS, ZC3H3, MTRNR2L8, KLHDC4, GFM1, USPL1, LRRC59, UGGT1, TRUB2, SCAND1, COQ4, RARS1, WDR70, MRPL10, LRRC46, TMEM242, ISY1-RAB43, ISY1, ZNF268, CWF19L1,
MRPL27, EME1, ZBTB45, TTC14, POLR2C, PHF5A, ACO2, COPS7B, NSUN5, CHMP4A, DDX1, YIPF4, TBP, PSMB1, MFAP3, FAM114A2, NDUFB7, FRG1, SDR39U1, MAP3K13, ZNF668, ZNF646, STOML2, MED6, SNRNP200,
STX18, SLC71A2, PGBD4, EMC7, RPL38, VPS33B, MTMR9, GART, MFF, RPTOR, GTF2H2C, POLR2K, PHB2, G6PC3, FKBP1A, SMN2, SMN1, BMS1, NDUFAB1, ELOB, TRMT44, LAS1L, ACOX3, LLPH, ZNF26,
MARCHF8, NAT10, AP3S2, TIGD1, MRPL21, IGHMBP2, EIF4E2, CDK11A, RBSN, TRMT2A, RANBP1, SLC71A3P, BLOC1S5, RAB5IF, NSA2, GFM2, CMTR1, UTP25, RBM12, CPNE1, CHMP1B, MRPL16, KAT5, SLIRP, ATG5,
ALKBH1, RBBP5, NPHP1, EIF3F, TOMM22, NKIRAS2, UTP3, VPS4B, SPRYD4, FDXR, ING4, PRRG2, NOSIP, TRMT10C, TOX4, RAB2B, NUP153, YKT6, KDM4D, GTPBP10, CWC15, ERLIN2, SLC33A1, MFSD1, MAPKAPK5,
EIF3G, EDC3, RPS14, MCAT, E2F4, DCAF10, LTN1, ZNF778, CHCHD5, BECN1, RAF1, PSMA6, PUM3, NOL11, MRPS16, NUFIP1, GPALPP1, KIF15, KIAA1143, SLC35E1, THBS4, MTX3, MRPL53, MRPL45, EIF2B5,
PDCD7, SNRPD1, SDHAF3, RLF, ATG14, SF3B4, POLR2J, LAMTOR5, INTS1, PPP1R11, NDUFAF5, ESF1, TSSC4, TSLIG2, SEC22B, SMIM26, TVP23B, EIF3D, CWF19L2, TOMM7, MAGOHB, STK16, GLB1L, RPS3A, PPIP5K2,
GIN1, COX7A2, RBM28, SCRN3, CIRSR, NCBP2AS2, NCBP2, TTI1, RPRD1B, ERLEC1, ASB3, RPS6KB2, BRMS1, LSG1, BRAP, ACAD10, RRN3, MCM5, UTP23, NOL6, TTC1, HTR5A, AURKAIP1, VPS72, CUL9,
SYF2, IPPK, CTNNBL1, FAF1, CDKAL1, ZER1, LAMTOR3, ROMO1, NFS1, OAZ3, MRPL9, SCFD1, NDUFS7, IPO11, DNAJC14, TUT1, MRPL20, SLC25A32, DCAF13, TBC1D22A, TTC4, RRP15, THOC5, BNIP1, ZSCAN16,
PSME3, TMEM186, PMM2, LRRC47, SNAP47, JMJD4, YIPF2, TIMM29, XAB2, CPPED1, ZNF830, CCT6B, ATP6V1H, UNC50, RPL6, PTPN11, COA5, TRMT1, GLRA1, TUBGCP6, POLQ, TMEM248, RAD54L2, DUS1L, TSFM,
QTRT1, THOC1, ZNF205, DDX46, AOPEP, STYXL1, CCDC90B, ZNF384, PALB2, DCTN5, CLCN7, RPS21, WDR83OS, WDR83, SPTY2D1, GINS1, SLC30A6, NFX1, PSMB6, MCRS1, NOL7, ATP5MJ, SMPD4, MZT2B, ZSCAN9,
MRFAP1, METTL3, OXNAD1, DPH3, OSBPL7, KAT7, SLC9A8, NDUFAF1, CHD8, STAM2, TMCO1, APTX, AP5Z1, CCDC137, PPP4R3B, AP1G1, RFT1, PPIL1, RBM48, PEX1, PSMC1, TRUB1, NUP54, ELP3, INTS5,
SURF6, NDUFB6, MTHFSD, AARS2, UBOX5, FASTKD5, TIMM23, TBPL1, BRCA1, ZBTB6, FASTKD2, MANBAL, REXO4, VIRMA, STK4, SLC24A1, INTS14, GRPEL2, TOR1A, PLD3, DHX33, C19orf47, WIPF2, ZC3H18, WDR53,
FYRD1, FBXO45, SLC25A26, THADA, METTL9, COASY, ZNF501, SMG5, ZNF846, SHLD1, TAF1C, CDK11B, PAK1IP1, C6orf52, DPP9, HARS2, HARS1, DCTN6, RPL31, NECAP2, RAD50, SPTLC1, SUPT7L, SLC4A1AP, CTNNB1,
RAB37, PPIL2, RTEL1, NAF1, CRBN, TTC27, FNDC3A, UQCC6, NOL12, CDK12, ZMAT2, TSSK6, NDUFA13, SCP2, STAU1, PURB, DDX27, EXOSC9, TAF2, SSU72, CLN3, SRPRA, SNIP1, PRPF38A, ORC1,
RNF166, CTU2, EPRS1, ZNF572, MRPL12, STEEP1, SETDB1, POLR2M, SMU1, LONP2, AP5S1, ABCC11, EIPR1, SGO2, TFPT, PRPF31, TEX14, RAD51C, FAM120B, C18orf21, HINT3, SAR1B, CHFR, ZNG1B, BRIX1,
UBR4, NIP7, COG8, SRP68, EXOC2, MRPL4, VCPKMT, IRF9, GOSR1, C8orf33, TAF5, SIRT6, ANKRD24, ZNHIT6, STAT1, RPL24, MAP3K7, TATDN3, NSL1, MTF2, DIS3L2, URM1, NMNAT1, LZIC, CLNS1A,
CELSR3, METTL18, FIRRM, CHCHD2, TYK2, RBM22, NDUFA10, POMZP3, PSMD12, BRD2, NAA20, EDC4, PLPBP, MRPL40, HIRA, CGGBP1, C3orf38, PNPT1, SECISBP2, KIF3B, GUF1, USP19, VPS52, TSPAN10, RPS18,
NPLOC4, NUP42, TIGD6, HMGXB3, HAUS5, TAF13, PSMD9, HPD, PARG, HIF1AN, MED18, USE1, PRADC1, MIA3, CCT7, NOL8, EAPP, CENPP, MRFAP1L1, ZNRD2, UBL5, ACAD9, PPIL3, NIF3L1, DNAJC2,
TBC1D19, SLC38A7, PSMD3, ZNF106, AASDH, ZSCAN25, DPY19L4, ATAD3B, ZNF133, ZNF805, MRPL24, EXOC7, FASTKD4, MDN1, INO80B, DHX40, SPHK2, RPL18, APMAP, TINF2, ANKRD17, CASP8, ATP5MC3, SP140L, SEC13,
ZAR1L, BRCA2, AGGF1, SLX1B, SLX1A, BOLA2B, BOLA2, ARL14EP, RPF1, ARPC3, ARB2A, MED4, HIKESHI, FASTKD1, ERCC3, PRR3, GNL1, ZBTB40, MRPS15, RUSF1, RFXANK, RBM19, KNOP1, BORCS8, PPAN-P2RY11,
PPAN, PMPCB, SLX9, RFC3, USF1, SRP54, MED20, BYSL, C12orf43, EXOSC3, EIF1B, PKN2, COPS9, TMEM203, TIMM10, NOXA1, NDOR1, DNAJC7, HEATR1, ATR, UMPS, XRCC5, SCFD2, ARL8B, SLC35A3,
CRADD, DDX41, ATP5F1A, ZNF507, TM9SF1, MRPS21, CCNT1, CCNL1, SLC35B1, RPL34, TIPRL, NFKBIL1, GNL3L, ATP6V1G2, MRPL1, METTL2A, SLC35A5, LRRC57, HEMK1, HAUS2, ATG3, SUPT5H, TAMM41, PPP2R3B, HNRNPA1L2,
FAM156B, FAM156A, KIF22, SLC7A6OS, PRMT7, ZNF212, SUPT16H, NUP133, TFB2M, CNST, SNRPD3, PDCD2, GUCD1, ZNF304, INTS4, GNAI2, THUMPD1, SFPQ, ZNF79, TAF3, SASS6, RPS15, PARL, KDM5A, CCDC77,
ZNF2, SUPV3L1, PIGO, PGGT1B, FDXACB1, CFAP68, UBXN6, WDR75, ZC3H10, DNAJC24, DCDC1, NCSTN, COPA, WHR1, PRICKLE4, FRS3, DXO, ZNG1A, CAAP1, SNAPC5, HBS1L, ATXN1L, EXD2, SRSF2, MFSD11,
JRK, EXOC1, POLR1F, STX8, CFAP52, MRM3, GLOD4, ADAR, TUBGCP3, UBA52, SLC25A21, GID8, DIDO1, SLC35F5, ZNF576, IRGQ, RANBP6, CIPC, MED27, TXNIP, PGS1, GHITM, BOLA2-SMG1P6, MED15, CSNK1A1,
ACBD3, TTPAL, L1CAM, CCDC174, ABHD16A, SLC25A16, LUC7L2, U2SURP, GPATCH8, ECSIT, SLC38A10, HAX1, TAB1, CPLX2, COX10, MTX1, SCO1, NDUFV1, ADPRM, OXA1L, GOSR2, MFAP1, ASB6, CCDC43, ETV4,
CHGB, LSM5, TTC32, NDUFB3, HYCC2, DPP8, CLK3, WDR4, PIGBOS1, PIGB, MRPL33, GAR1, SDAD1, RAD9A, NAPA, INO80C, EDEM2, NUS1, VPS16, PCED1A, TRMT5, SLC38A6, HIRIP3, MICU2, ZSWIM3,
ACOT8, EMC8, COX4I1, NKAP, SERP1, EIF2A, NCBP3, KBTBD6, ARHGEF1, NR1H3, MINDY3, ACP2, MON1B, COQ7, RPIA, C17orf75, COX8A, COPS7A, UCHL5, RO60, TRAK2, STRADB, PSMD6, SIKE1, PCID2

Factor: KAT8 (lysine acetyltransferase 8)
